Set: GOBP_POSITIVE_REGULATION_OF_CD4_POSITIVE_ALPHA_BETA_T_CELL_DIFFERENTIATION
Species: Mus musculus
Database: MSigDB 2026.2.Mm, GO biological process
Description: positive regulation of CD4-positive, alpha-beta T cell differentiation
Exact source: GO:0043372

Members (37):
Anxa1, Ap3b1, Brd2, Brd4, Ccl19, Ccr2, Ccr7, Cd83, Ep300, Foxp3, Gimap3, Gimap5, Gpr65, Hlx, Il18, Il23a, Il2rg, Il4ra, Il6, Irf1, Klhl25, Malt1, Mir326, Nckap1l, Nfkbid,
Nfkbiz, Nlrp3, Opa1, Prkcz, Rara, Ripk2, Sash3, Shb, Socs1, Socs5, Tnfsf4, Zbtb7b
